Organism: Homo sapiens
Source: Harmonizome dataset GAD Gene-Disease Associations
Set type: disease
Association: gene-disease associations curated from genetic association studies
Measurement: genetic association by data aggregation from genome-wide association and other genetic association studies

Genes (34):
- FABP5 (fatty acid binding protein 5)
- SLC1A3 (solute carrier family 1 member 3)
- PTK2 (protein tyrosine kinase 2)
- TSPAN7 (tetraspanin 7)
- IL1RAPL1 (interleukin 1 receptor accessory protein like 1)
- ERBB4 (erb-b2 receptor tyrosine kinase 4)
- MECP2 (methyl-CpG binding protein 2)
- GRIP1 (glutamate receptor interacting protein 1)
- DLGAP2 (DLG associated protein 2)
- GRM7 (glutamate metabotropic receptor 7)
- GABRA5 (gamma-aminobutyric acid type A receptor subunit alpha5)
- NLGN4X (neuroligin 4 X-linked)
- NLGN1 (neuroligin 1)
- MAPT (microtubule associated protein tau)
- DLG2 (discs large MAGUK scaffold protein 2)
- GABRA4 (gamma-aminobutyric acid type A receptor subunit alpha4)
- CHRNA7 (cholinergic receptor nicotinic alpha 7 subunit)
- FABP3 (fatty acid binding protein 3)
- FABP7 (fatty acid binding protein 7)
- NRG1 (neuregulin 1)
- DPP10 (dipeptidyl peptidase like 10)
- CASK (calcium/calmodulin dependent serine protein kinase)
- CNTN4 (contactin 4)
- ST7 (suppression of tumorigenicity 7)
- DOC2A (double C2 domain alpha)
- PRODH (proline dehydrogenase 1)
- NRXN1 (neurexin 1)
- GABRG1 (gamma-aminobutyric acid type A receptor subunit gamma1)
- GRIA3 (glutamate ionotropic receptor AMPA type subunit 3)
- GABRB3 (gamma-aminobutyric acid type A receptor subunit beta3)
- GABRA2 (gamma-aminobutyric acid type A receptor subunit alpha2)
- GABRG3 (gamma-aminobutyric acid type A receptor subunit gamma3)
- APBA2 (amyloid beta precursor protein binding family A member 2)
- SHANK3 (SH3 and multiple ankyrin repeat domains 3)

Gene set: schizophrenia ; autism
disease cluster belonging to disease group developmental (Genetic Association Database)
